meiotic mismatch repair involved in reciprocal meiotic recombination
Arabidopsis thaliana, Gene Ontology annotations

A system for the identification and correction of base-base mismatches, small insertion-deletion loops, and regions of heterology that are present in duplex DNA formed with strands from two recombining molecules resulting in meiotic recombination. Meiotic recombination is the cell cycle process in which double strand breaks are formed and repaired through a double Holliday junction intermediate.

Identifier: GO:0010777
Parent terms: is a meiotic mismatch repair; part of reciprocal meiotic recombination
Aspect: biological process
Evidence codes: IDA direct assay; IMP mutant phenotype

Genes annotated directly (2):
- MSH4 (MUTS-like protein 4): involved in, IMP PMID:15489296
- MSH5 (MUTS-homologue 5): involved in, IDA PMID:18318687
